Organism: Homo sapiens
Source: GenCC gene-disease validity submissions

Genes (14):
- ALS2 (alsin Rho guanine nucleotide exchange factor ALS2): supportive (autosomal recessive, Orphanet) PMID:23282280
- ATP13A2 (ATPase cation transporting 13A2): supportive (autosomal dominant, Orphanet) PMID:30992063
- ERLIN1 (ER lipid raft associated 1): supportive (autosomal dominant, Orphanet) PMID:29453415
- FUS (FUS DNA/RNA binding protein): supportive (autosomal recessive, Orphanet) PMID:20579074 PMID:20668261
- GNE (glucosamine (UDP-N-acetyl)-2-epimerase/N-acetylmannosamine kinase): supportive (autosomal dominant, Orphanet) PMID:29086072
- SIGMAR1 (sigma receptor chaperone 1): supportive (autosomal recessive, Orphanet) PMID:21842496 PMID:24085347
- SORD (sorbitol dehydrogenase): supportive (autosomal dominant, Orphanet) PMID:34751056
- SPG11 (SPG11 vesicle trafficking associated, spatacsin): supportive (autosomal recessive, Orphanet) PMID:20110243 PMID:22154821
- SPTLC1 (serine palmitoyltransferase long chain base subunit 1): supportive (autosomal dominant, Orphanet) PMID:34459874
- SPTLC2 (serine palmitoyltransferase long chain base subunit 2): supportive (autosomal dominant, Orphanet) PMID:38041679 PMID:38041684
- SYNE1 (spectrin repeat containing nuclear envelope protein 1): supportive (autosomal dominant, Orphanet) PMID:15106121 PMID:31957062
- TARDBP (TAR DNA binding protein): supportive (autosomal dominant, Orphanet) PMID:33159016 PMID:36011394
- TRMT2B (tRNA methyltransferase 2B): supportive (autosomal dominant, Orphanet) PMID:37874476
- UBQLN2 (ubiquilin 2): supportive (autosomal dominant, Orphanet) PMID:21857683

Disease: juvenile amyotrophic lateral sclerosis
Identifier: MONDO:0017593
